magnesium ion transmembrane transporter activity
Arabidopsis thaliana, Gene Ontology annotations

Enables the transfer of magnesium (Mg) ions from one side of a membrane to the other.

Identifier: GO:0015095
Parent terms: is a metal ion transmembrane transporter activity
Aspect: molecular function
Evidence codes: IBA biological aspect of ancestor; IDA direct assay; IEA electronic annotation; IMP mutant phenotype

Genes annotated directly (12):
- AT1G64150 (Uncharacterized protein family (UPF0016)): enables, IMP PMID:27020959
- AT5G09710 (miscRNA): enables, IBA; IEA
- AT5G09720 (Magnesium transporter CorA-like family protein): enables, IBA; IEA
- MGT1 (magnesium transporter 1): enables, IDA PMID:19966073; IBA; IEA
- MGT10 (magnesium (Mg) transporter 10): enables, IMP PMID:19825572; IBA; IEA
- MGT2 (magnesium transporter 2): enables, IDA PMID:19966073; IBA; IEA
- MGT3 (magnesium transporter 3): enables, IDA PMID:19966073; IBA; IEA
- MGT4 (magnesium transporter 4): enables, IDA PMID:19966073; IBA; IEA
- MGT5 (magnesium transport 5): enables, IMP PMID:19825572; IDA PMID:19966073; IBA; IEA
- MGT6 (magnesium transporter 6): enables, IDA PMID:19966073; IBA; IEA
- MGT7 (magnesium transporter 7): enables, IMP PMID:19093971; IDA PMID:19966073; IBA
- MGT9 (magnesium transporter 9): enables, IDA PMID:19966073; IBA; IEA

Genes annotated directly: enables, IEA (9):
AT2G21120 AT4G09640 AT3G23870 AT5G11960 AT1G71900 AT3G26670 AT4G13800 AT4G38730 AT1G34470

Shown not to apply (1):
- MGT7 : enables, IMP PMID:19093971
